ZRANB2-AS1
Homo sapiens, miEAA, NPInter mature

microRNAs (6):
- hsa-miR-152-3p
- hsa-miR-5195-3p
- hsa-miR-370-3p
- hsa-miR-145-3p
- hsa-miR-199b-5p
- hsa-miR-199a-5p
